# N-[2-[3-(4-bromophenyl)prop-2-enylamino]ethyl]isoquinoline-5-sulfonamide

Organism: Homo sapiens
Source: DSigDB
Evidence: kinase inhibitor profiling, Roche panel

Targets (1):
- PRKACA (protein kinase cAMP-activated catalytic subunit alpha): Ki 12.5893 nM
